Organism: Mus musculus
Source: Mouse Genome Informatics, Mammalian Phenotype annotations of single-gene genotypes

Genes whose perturbation gives this phenotype (387):
- Slc26a4: Slc26a4<pdsm>/Slc26a4<pdsm>
- Cfap206: Cfap206<em1Yxc>/Cfap206<em1Yxc> PMID:34255152
- Rad51c: Rad51c<tm1Sks>/Rad51c<tm1.1Sks> PMID:17312021
- H1f7: H1f7<tm1Idvd>/H1f7<tm1Idvd> PMID:15710904
- Mlh1: Mlh1<tm1Wed>/Mlh1<tm1Wed> PMID:18337503
- Guf1: Guf1<tm1.1Nju>/Guf1<tm1.1Nju> PMID:27065197
- Pms2 (PMS1 homolog2, mismatch repair system component): Pms2<tm1Lisk>/Pms2<tm1Lisk> PMID:7628019
- Hspa4: Hspa4<tm1Imad>/Hspa4<tm1Imad> PMID:21487003
- Galntl5: Galntl5<tm1Nari>/Galntl5<+> PMID:24398516
- Brip1: Brip1<Gt(RRI409)Byg>/Brip1<Gt(RRI409)Byg> PMID:26490168
- Cfap57: Cfap57<em1Qsh>/Cfap57<em1Qsh> PMID:36752199
- Bscl2 (BSCL2 lipid droplet biogenesis associated, seipin): Bscl2<tm1.2Gliu>/Bscl2<tm1.2Gliu> PMID:24778225
- Odf1: Odf1<tm1Shf>/Odf1<tm1Shf> PMID:22037768
- Prr19: Prr19<em1Atot>/Prr19<em1Atot> PMID:32555348
- Nphp4: Nphp4<nmf192>/Nphp4<nmf192> PMID:21078623
- Pfdn5: Pfdn5<nmf5a>/Pfdn5<nmf5a> PMID:20956523
- Rhox13: Rhox13<tm1.2Chge>/Y PMID:27486269
- Celf3: Celf3<tm1Ade>/Celf3<tm1Ade> PMID:17393433
- repro19: repro19/repro19
- Herc2: Herc2<J>/Herc2<J>
- Pias2: Pias2<Gt(pT1Betageo)1Ruiz>/Pias2<Gt(pT1Betageo)1Ruiz> PMID:15956336
- Fshr: Fshr<tm1Saco>/Fshr<tm1Saco> PMID:9811848; Fshr<tm1Saco>/Fshr<tm1Saco> PMID:15973687
- Bcorl1: Bcorl1<em1Nju>/Y PMID:32376790
- Ankrd31: Ankrd31<em1Flor>/Ankrd31<em1Flor> PMID:34820371; Ankrd31<em2Flor>/Ankrd31<em2Flor> PMID:34820371; Ankrd31<em3Flor>/Ankrd31<em3Flor> PMID:34820371
- Apob (apolipoprotein B): Apob<tm1Bres>/Apob<+> PMID:8855280
- inft4: inft4/inft4 PMID:14711786
- Armc2 (armadillo repeat containing 2): Armc2<em1Pfr>/Armc2<em1Pfr> PMID:30686508
- Creb3l4: Creb3l4<tm1Imad>/Creb3l4<tm1Imad> PMID:16107712
- Rfwd3: Rfwd3<tm1.1Dtch>/Rfwd3<tm1.1Dtch> PMID:28691929
- Cul4a (cullin 4A): Cul4a<tm1.2Pra>/Cul4a<tm1.2Pra> PMID:21291880
- Qrich2: Qrich2<em1Xdz>/Qrich2<em1Xdz> PMID:30683861; Qrich2<em1Xdz>/Qrich2<+> PMID:30683861
- Cfap58: Cfap58<em1Fzh>/Cfap58<em1Fzh> PMID:32791035
- repro51: repro51/repro51
- Ccdc146: Ccdc146<em1Cya>/Ccdc146<em1Cya> PMID:38038747
- Cadm1: Cadm1<tm1.2Brd>/Cadm1<tm1.2Brd> PMID:16611999; Cadm1<tm1Mrkm>/Cadm1<tm1Mrkm> PMID:16612000; Cadm1<tm1Momo>/Cadm1<tm1Momo> PMID:16382161
- Gt(ROSA)26Sor: Gt(ROSA)26Sor<tm1(RNU6-RNAi:Rad18)Wbaa>/Gt(ROSA)26Sor<+> PMID:21807948
- Chtf18: Chtf18<tm1.1KhK>/Chtf18<tm1.1KhK> PMID:23133398
- Dzip1 (DAZ interacting protein 1): Dzip1<em1Yxc>/Dzip1<em1Yxc> PMID:32051257
- Tssk6: Tssk6<tm1Grj>/Tssk6<tm1Grj> PMID:15870294; Tssk6<tm1Grj>/Tssk6<+> PMID:15870294
- Lrguk: Lrguk<Kaos>/Lrguk<Kaos> PMID:25781171
- Tbc1d20: Tbc1d20<bs>/Tbc1d20<bs> PMID:3955134
- repro10: repro10/repro10
- Insl6: Insl6<tm1Imad>/Insl6<tm1Imad> PMID:19520787
- Rln1: Rln1<tm1Wint>/Rln1<tm1Wint> PMID:12861045
- Spata20: Spata20<Tn(pb-Act-RFP)1.1Zhu>/Spata20<Tn(pb-Act-RFP)1.1Zhu> PMID:29247744
- Dlec1: Dlec1<em1Yogo>/Dlec1<em1Yogo> PMID:33144677
- Spag4: Spag4<tm1(KOMP)Mbp>/Spag4<tm1(KOMP)Mbp> PMID:29663073
- Golga3: Golga3<repro27>/Golga3<repro27>; Golga3<Tg(06MGMT)T604Kccri>/Golga3<Tg(06MGMT)T604Kccri> PMID:9892724
- Ppm1d: Ppm1d<tm1Lad>/Ppm1d<tm1Lad> PMID:11809801
- Adad1 (adenosine deaminase domain containing 1): Adad1<tm1Reb>/Adad1<tm1Reb> PMID:15649457
- Dynlt2a1: Dynlt2a1<tm1June>/Dynlt2a1<tm1June> PMID:19778998
- Ak7: Ak7<Gt(OST434404)Lex>/Ak7<Gt(OST434404)Lex> PMID:21746835
- Csf1: Csf1<op>/Csf1<op> PMID:8828834
- Hadh (hydroxyacyl-Coenzyme A dehydrogenase): Hadh<em1Jgao>/Hadh<em1Jgao> PMID:36398584
- Aey30: Aey30/?
- Polg: Polg<tm1.1Lrsn>/Polg<tm1.1Lrsn> PMID:15164064
- Sh2b1: Sh2b1<tm1Ayos>/Sh2b1<tm1Ayos> PMID:11940664
- Lmna (lamin A): Lmna<tm1.1Otin>/Lmna<tm1.1Otin> PMID:29703891
- Xkr8: Xkr8<tm1.2Osa>/Xkr8<tm1.2Osa> PMID:31712393
- Meikin: Meikin<tm1Yow>/Meikin<tm1Yow> PMID:25533956
- Fsip1: Fsip1<em1Nali>/Fsip1<em1Nali> PMID:33901807
- Rxrb: Rxrb<tm1Ipc>/Rxrb<tm1Ipc> PMID:8557197
- Fhl5: Fhl5<tm1Saco>/Fhl5<tm1Saco> PMID:15247423
- Cst8: Cst8<tm1Itl>/Cst8<tm1Itl> PMID:20811015
- Fancb: Fancb<em1Shnk>/Fancb<em1Shnk> PMID:26123487
- Egr4: Egr4<tm1Jmi>/Egr4<tm1Jmi> PMID:10529423
- Rnf138: Rnf138<tm1.1Lwan>/Rnf138<tm1.1Lwan> PMID:28518149
- Sox3: Sox3<tm1.1Lja>/Y PMID:14585968
- Fyn: Fyn<tm1Yik>/Fyn<tm1Yik> PMID:11751285; Fyn<tm1Sor>/Fyn<tm1Sor> PMID:21918125
- Lin28a: Lin28a<tm1Egm>/Lin28a<tm1Egm> PMID:23378032
- Drc1: Drc1<em1Mngx>/Drc1<em1Mngx> PMID:34169321; Drc1<em2Mngx>/Drc1<em2Mngx> PMID:34169321; Drc1<em3Mngx>/Drc1<em3Mngx> PMID:34169321
- Scn8a: Scn8a<med-jo2J>/Scn8a<med-jo2J>
- Cyct: Cyct<tm1Jlm>/Cyct<tm1Jlm> PMID:12101247
- Zglp1: Zglp1<tm1Eem>/Zglp1<tm1Eem> PMID:16982049
- Zfx: Zfx<tm1Dcp>/Y PMID:9187153
- Ccne2: Ccne2<tm1Pisc>/Ccne2<tm1Pisc> PMID:12941272; Ccne2<tm1Boa>/Ccne2<tm1Boa> PMID:12970191
- Dnah17: Dnah17<em1Qsh>/Dnah17<em1Qsh> PMID:31658987
- Septin12: Septin12<tm1.1Plk>/Septin12<+> PMID:19359518; Septin12<em1Lych>/Septin12<em1Lych> PMID:35547809
- Fancd2: Fancd2<tm1Hou>/Fancd2<tm1Hou> PMID:12893777; Fancd2<Gt(OST57859)Lex>/Fancd2<Gt(OST57859)Lex> PMID:19217432
- Akap9: Akap9<repro12>/Akap9<repro12>
- Hsf2: Hsf2<tm1Miv>/Hsf2<tm1Miv> PMID:12748967; Hsf2<tm1Mmr>/Hsf2<tm1Mmr> PMID:12032072
- Spink2: Spink2<Gt(327A6)Cmhd>/Spink2<Gt(327A6)Cmhd> PMID:21705336
- Btrc (beta-transducin repeat containing protein): Btrc<tm1Paga>/Btrc<tm1Paga> PMID:12791266
- Ube3a: Ube3a<tm1Alb>/Ube3a<tm1Alb> PMID:11756548
- Man2a2 (mannosidase 2, alpha 2): Man2a2<tm1Mfu>/Man2a2<tm1Mfu> PMID:11778047
- Taf4b: Taf4b<tm1Rtj>/Taf4b<tm1Rtj> PMID:15774719
- Gtsf1: Gtsf1<tm1Miya>/Gtsf1<tm1Miya> PMID:19735653
- Tssk3: Tssk3<em1Amsa>/Tssk3<em1Amsa> PMID:34623009; Tssk3<em2Amsa>/Tssk3<em2Amsa> PMID:34623009; Tssk3<em3Amsa>/Tssk3<em3Amsa> PMID:34623009; 1 more
- Eno4: Eno4<Gt(RRF299)Byg>/Eno4<Gt(RRF299)Byg> PMID:23446454
- Rnf8: Rnf8<Gt(RRR260)Byg>/Rnf8<Gt(RRR260)Byg> PMID:20385750; Rnf8<Gt(AS0574)Wtsi>/Rnf8<Gt(AS0574)Wtsi> PMID:20385750
- Spem2 (SPEM family member 2): Spem2<em1Smoc>/Spem2<em1Smoc> PMID:38421455
- Tgfb2 (transforming growth factor, beta 2): Tgfb2<tm1Doe>/Tgfb2<+> PMID:12220125
- Brwd1 (bromodomain and WD repeat domain containing 1): Brwd1<repro5>/Brwd1<repro5>
- Rapgef6 (Rap guanine nucleotide exchange factor (GEF) 6): Rapgef6<tm1.1Tkat>/Rapgef6<tm1.1Tkat> PMID:24491570
- Catsperd: Catsperd<tm1.1Clph>/Catsperd<tm1.1Clph> PMID:21224844
- Ehd4: Ehd4<tm1.1Haba>/Ehd4<tm1.1Haba> PMID:20213691
- Inpp5b: Inpp5b<tm1Nbm>/Inpp5b<tm1Nbm> PMID:11784089
- Cfap53: Cfap53<em1Cya>/Cfap53<em1Cya> PMID:34124066
- Mns1: Mns1<tm1Jw>/Mns1<tm1Jw> PMID:22396656
- Spag16: Spag16<tm1Jfs>/Spag16<+> PMID:15328412
- Ct55: Ct55<em2Xdzg>/Y PMID:36481789
- Cry1: Cry1<em1Liga>/Cry1<em1Liga> PMID:29411926
- Tppp2: Tppp2<em1Nju>/Tppp2<em1Nju> PMID:30680919
- Baz1a: Baz1a<tm1.1Sky>/Baz1a<tm1.1Sky> PMID:24244200
- Atat1: Atat1<tm1.2Phep>/Atat1<tm1.2Phep> PMID:23748901
- Kdm2b (lysine (K)-specific demethylase 2B): Kdm2b<tm1Nobu>/Kdm2b<tm1Nobu> PMID:21220025
- Vdr (vitamin D (1,25-dihydroxyvitamin D3) receptor): Vdr<tm1Ska>/Vdr<tm1Ska> PMID:10746634
- Strbp: Strbp<Gt(pGT1.8geo)8Pgr>/Strbp<Gt(pGT1.8geo)8Pgr> PMID:11336498
- Cep78: Cep78<em2Gpt>/Cep78<em2Gpt> PMID:36206347; Cep78<em1Xjg>/Cep78<em1Xjg> PMID:36756949
- Spata16: Spata16<em2Osb>/Spata16<em2Osb> PMID:29065458
- Abca1: Abca1<tm1Jdm>/Abca1<tm1Jdm> PMID:15026428
- Katnal2: Katnal2<em1Zhlu>/Katnal2<em1Zhlu> PMID:34096614
- Rimklb: Rimklb<em1Matak>/Rimklb<em1Matak> PMID:33633267
- Cfap43: Cfap43<em1Fzh>/Cfap43<em1Fzh> PMID:28552195; Cfap43<em2Fzh>/Cfap43<em2Fzh> PMID:28552195
- Nfe2l2: Nfe2l2<tm1Ywk>/Nfe2l2<tm1Ywk> PMID:20692336
- Mkrn2: Mkrn2<tm1.1Bhj>/Mkrn2<tm1.1Bhj> PMID:28008940
- Ybx3: Ybx3<tm1Ley>/Ybx3<tm1Ley> PMID:16954378
- Mdc1: Mdc1<Gt(OST441263)Lex>/Mdc1<Gt(OST441263)Lex> PMID:16427009
- Bub1: Bub1<tm3.1Jvd>/Bub1<tm3.1Jvd> PMID:23209306
- Kpna6 (karyopherin subunit alpha 6): Kpna6<Gt(AJ0609)Wtsi>/Kpna6<Gt(AJ0609)Wtsi> PMID:34473250; Kpna6<tm1Bdr>/Kpna6<tm1Bdr> PMID:34473250; Kpna6<Gt(AJ0609)Wtsi>/Kpna6<tm1Bdr> PMID:34473250
- repro28: repro28/repro28
- Odf4: Odf4<em1Ktos>/Odf4<em1Ktos> PMID:36804949
- Crem: Crem<tm1Saco>/Crem<+> PMID:8600391
- Pick1: Pick1<tm1Rlh>/Pick1<tm1Rlh> PMID:19258705
- Csf1r: Csf1r<tm1Ers>/Csf1r<tm1Ers> PMID:11756160
- Ccnd2 (cyclin D2): Ccnd2<tm1Wbg>/Ccnd2<tm1Wbg> PMID:8945475
- Adgrg2: Adgrg2<tm1Bend>/Y PMID:15367682
- Sms: Sms<tm1a(EUCOMM)Wtsi>/Y PMID:24652767
- Fam170a: Fam170a<em1Osb>/Fam170a<em1Osb> PMID:32588889
- Exo1: Exo1<tm1Wed>/Exo1<tm1Wed> PMID:12629043; Exo1<tm2Wed>/Exo1<tm2Wed> PMID:23754438
- Lancl1 (LanC (bacterial lantibiotic synthetase component C)-like 1): Lancl1<tm1.1Pfw>/Lancl1<tm1.1Pfw> PMID:35469022
- Kcnj6: Kcnj6<wv>/Kcnj6<wv> PMID:7760215; Kcnj6<wv>/Kcnj6<+> PMID:7760215
- repro52: repro52/repro52
- Tent5d: Tent5d<em1Fzh>/Y PMID:35256600
- Wdr62: Wdr62<tm3a(EUCOMM)Hmgu>/Wdr62<tm3a(EUCOMM)Hmgu> PMID:34059773
- Fbxo24: Fbxo24<em1Syu>/Fbxo24<em1Syu> PMID:38470475
- Lipe: Lipe<tm1Ishi>/Lipe<tm1Ishi> PMID:10639158; Lipe<tm1Land>/Lipe<tm1Land> PMID:12835327
- Hbs1l: Hbs1l<tm1a(KOMP)Wtsi>/Hbs1l<tm1a(KOMP)Wtsi> PMID:33899734
- Adamts2: Adamts2<tm1Prc>/Adamts2<tm1Prc> PMID:11284712
- Saysd1: Saysd1<em1Yogo>/Saysd1<em1Yogo> PMID:37419030
- inft9: inft9/inft9 PMID:14711786
- Ube2b: Ube2b<tm1Jhjh>/Ube2b<tm1Jhjh> PMID:8797826
- Dnah2: Dnah2<em1(IMPC)Tcp>/Dnah2<em1(IMPC)Tcp> PMID:33968937
- Fsip2: Fsip2<em1Nali>/Fsip2<em1Nali> PMID:34125190
- Gba2: Gba2<tm1Rus>/Gba2<tm1Rus> PMID:17080196
- Dbf: Dbf/Dbf<+> PMID:9062079
- Dpep3: Dpep3<em1Qsh>/Dpep3<em1Qsh> PMID:31212048
- Cdkn2a: Cdkn2a<tm1Cjs>/Cdkn2a<tm1Cjs> PMID:28652370; Cdkn2a<tm1Cjs>/Cdkn2a<tm1Cjs> PMID:19339492; Cdkn2a<em2Cjs>/Cdkn2a<em2Cjs> PMID:28652370
- Mast4: Mast4<em1Sjkm>/Mast4<em1Sjkm> PMID:33219327
- Esr1: Esr1<tm1Ksk>/Esr1<tm1Ksk> PMID:8248223; Esr1<tm1Ksk>/Esr1<tm1Ksk> PMID:10670526; Esr1<tm1Ksk>/Esr1<tm1Ksk> PMID:18755802
- M1ap: M1ap<Gt(RRO290)Byg>/M1ap<Gt(RRO290)Byg> PMID:23269666
- Katnal1: Katnal1<1H>/Katnal1<1H> PMID:22654668
- Etv5 (ets variant 5): Etv5<tm1Kmm>/Etv5<tm1Kmm> PMID:18032421
- Alkbh5: Alkbh5<tm1.1Klng>/Alkbh5<tm1.1Klng> PMID:23177736
- Armc3: Armc3<em1Lukf>/Armc3<em1Lukf> PMID:34428398
- Plp1: Plp1<jp-6J>/Y
- Iqch: Iqch<em2Alfon>/Iqch<em2Alfon> PMID:36975404
- Dazl (deleted in azoospermia-like): Dazl<tm1Hjc>/Dazl<+> PMID:9288969
- Gamt: Gamt<tm1Isb>/Gamt<tm1Isb> PMID:15028668
- repro16: repro16/repro16
- Hip1: Hip1<tm1Tsr>/Hip1<tm1Tsr> PMID:11604514
- Cpeb1: Cpeb1<tm1Rcht>/Cpeb1<tm1Rcht> PMID:11702780
- Cmtm4: Cmtm4<em1Wlh>/Cmtm4<em1Wlh> PMID:30867229
- Fbxo38: Fbxo38<em1Crmk>/Fbxo38<em1Crmk> PMID:35769260
- Spag17: Spag17<tm1b(KOMP)Wtsi>/Spag17<tm1b(KOMP)Wtsi> PMID:29690537
- Vhl: Vhl<tm1Lss>/Vhl<tm1.1Lss> PMID:14500363
- repro53: repro53/repro53
- Lztfl1: Lztfl1<tm1e(KOMP)Wtsi>/Lztfl1<tm1e(KOMP)Wtsi> PMID:34023333
- Cnih4: Cnih4<tm1a(EUCOMM)Hmgu>/Cnih4<tm1a(EUCOMM)Hmgu> PMID:36657507
- Arsa: Arsa<tm1Gie>/Arsa<tm1Gie> PMID:21965315
- Asb17: Asb17<em1Bzhg>/Asb17<em1Bzhg> PMID:35070814
- Tusc2: Tusc2<tm1Avi>/Tusc2<tm1Avi> PMID:28351997
- Txnrd3: Txnrd3<tm1Vgla>/Txnrd3<tm1Vgla> PMID:35753352
- Ndrg3: Ndrg3<em1Qshi>/Ndrg3<+> PMID:28290521
- Npepps: Npepps<goku>/Npepps<goku> PMID:11376114
- Elapor1 (endosome-lysosome associated apoptosis and autophagy regulator 1): Elapor1<tm1Lex>/Elapor1<tm1Lex>
- Ccdc183: Ccdc183<em1Osb>/Ccdc183<em1Osb> PMID:37882665
- Hoatz: Hoatz<em1Seta>/Hoatz<em1Seta> PMID:32248064
- Spata6: Spata6<tm1a(KOMP)Wtsi>/Spata6<tm1a(KOMP)Wtsi> PMID:25605924
- Jund: Jund<tm1Mya>/Jund<tm1Mya> PMID:10654608
- Reep6: Reep6<em2Ruch>/Reep6<em2Ruch> PMID:32101290
- Brdt: Brdt<tm1Djw>/Brdt<tm1Djw> PMID:17728347
- Cep131: Cep131<Gt(CC0635)Wtsi>/Cep131<Gt(CC0635)Wtsi> PMID:24415959
- Ces5a: Ces5a<em1Zuk>/Ces5a<em1Zuk> PMID:32814578
- Rpl39l: Rpl39l<em1Hqi>/Rpl39l<em1Hqi> PMID:34825148
- Zbtb16 (zinc finger and BTB domain containing 16): Zbtb16<tm1Ppp>/Zbtb16<tm1Ppp> PMID:15156143
- Rimbp3: Rimbp3<tm1Gxu>/Rimbp3<tm1Gxu> PMID:19091768
- Zfp42: Zfp42<tm1.1Log>/Zfp42<tm1.1Log> PMID:21641340
- Actl7b: Actl7b<tm1(KOMP)Vlcg>/Actl7b<tm1(KOMP)Vlcg> PMID:36617158
- repro21: repro21/repro21
- Kit: Kit<tm1Alf>/Kit<+> PMID:12406368
- Map3k4: Map3k4<tm1Glj>/Map3k4<tm1Glj> PMID:16199873
- Cstf2t: Cstf2t<tm1Ccma>/Cstf2t<tm1Ccma> PMID:18077340
- Rnf216: Rnf216<em1Lijd>/Rnf216<em1Lijd> PMID:33724554
- Oprm1: Oprm1<tm1Lyu>/Oprm1<tm1Lyu> PMID:9126934
- Adipor2: Adipor2<tm1Dgen>/Adipor2<tm1Dgen>
- Cfap61: Cfap61<em1Mngx>/Cfap61<em1Mngx> PMID:34792097; Cfap61<em1Yqt>/Cfap61<em1Yqt> PMID:35387802
- Hipk4: Hipk4<tm1b(KOMP)Mbp>/Hipk4<tm1b(KOMP)Mbp> PMID:32163033; Hipk4<tm1b(KOMP)Mbp>/Hipk4<+> PMID:32163033
- Csnk2a2: Csnk2a2<tm1Dcs>/Csnk2a2<tm1Dcs> PMID:10471512
- Agpat3: Agpat3<tm1a(EUCOMM)Wtsi>/Agpat3<tm1a(EUCOMM)Wtsi> PMID:28578315
- Dnaja1: Dnaja1<tm1Kate>/Dnaja1<tm1Kate> PMID:15660130
- repro20: repro20/repro20
- Arl4a: Arl4a<tm1Asch>/Arl4a<tm1Asch> PMID:11909968
- Orai1: Orai1<Gt(XL922)Byg>/Orai1<Gt(XL922)Byg> PMID:26969191
- Mrnip: Mrnip<em1Nju>/Mrnip<em1Nju> PMID:33689881
- Chd5: Chd5<tm1.2Gmbr>/Chd5<tm1.2Gmbr> PMID:24252660
- Tmem232: Tmem232<em1Shliu>/Tmem232<em1Shliu> PMID:37371084
- Spag9 (sperm associated antigen 9): Spag9<tm1Ysok>/Spag9<tm1Ysok> PMID:18574703
- Agfg1: Agfg1<tm1Jvd>/Agfg1<tm1Jvd> PMID:11711676
- Mex3b (mex3 RNA binding family member B): Mex3b<tm1.2Mbld>/Mex3b<tm1.2Mbld> PMID:24803656
- Gnrhr: Gnrhr<tm1Bhr>/Gnrhr<tm1Bhr> PMID:24324164
- Slc72a1: Mfsd14a<tm1Coll>/Mfsd14a<tm1Coll> PMID:27107036
- Ptp4a2 (protein tyrosine phosphatase 4a2): Ptp4a2<Gt(AQ0673)Wtsi>/Ptp4a2<Gt(AQ0673)Wtsi> PMID:24371141
- Cnot7: Cnot7<tm1Tno>/Cnot7<tm1Tno> PMID:15107851; Cnot7<tm1Jpr>/Cnot7<tm1Jpr> PMID:15199137
- Dcun1d1: Dcun1d1<Gt(RRR261)Byg>/Dcun1d1<Gt(RRR261)Byg> PMID:30653527
- Arl2bp: Arl2bp<em1Visu>/Arl2bp<em1Visu> PMID:31425546
- Zfp296: Zfp296<tm1Miya>/Zfp296<tm1Miya> PMID:28963472
- Gmcl1: Gmcl1<tm1Nkn>/Gmcl1<tm1Nkn> PMID:12556490; Gmcl1<Gt(OST6847)Lex>/Gmcl1<Gt(OST6847)Lex> PMID:12556490
- Pik3cb: Pik3cb<tm1.1Ehi>/Pik3cb<tm1.1Ehi> PMID:20053680
- Prdx4 (peroxiredoxin 4): Prdx4<tm1.1Jufu>/Y PMID:19105792
- Pramel1: Pramel1<em1Liuw>/Pramel1<em1Liuw> PMID:37781892
- Gorasp2: Gorasp2<tm1.1Maal>/Gorasp2<tm1.1Maal> PMID:28617811
- Prnd: Prnd<tm1Aag>/Prnd<tm1Aag> PMID:12110578
- repro50: repro50/repro50
- Hsf2bp: Hsf2bp<em2Amp>/Hsf2bp<em2Amp> PMID:32845237
- Pfn3: Pfn3<em1Hsc>/Pfn3<em1Hsc> PMID:34869336; Pfn3<em1Hsc>/Pfn3<+> PMID:34869336; Pfn3<em2Hsc>/Pfn3<em2Hsc> PMID:34869336; 3 more
- Rsph1: Rsph1<tm1Htan>/Rsph1<tm1Htan> PMID:18453535
- Cd59b: Cd59b<tm1Jha>/Cd59b<tm1Jha> PMID:12594949
- Rabl2: Rabl2<mot>/Rabl2<mot> PMID:23055941
- Lrat (lecithin-retinol acyltransferase (phosphatidylcholine-retinol-O-acyltransferase)): Lrat<tm1Log>/Lrat<tm1Log> PMID:16174770
- Egr1: Egr1<tm1Pch>/Egr1<tm1Pch> PMID:9440815
- Eqtn: Eqtn<tm1Gar>/Eqtn<tm1Gar> PMID:24480441
- Ttll1: Ttll1<Gt(OST372941)Lex>/Ttll1<Gt(OST372941)Lex> PMID:20442420
- Cdk4: Cdk4<tm1Kiyo>/Cdk4<tm1Kiyo> PMID:10490638; Cdk4<tm1Bbd>/Cdk4<tm1Bbd> PMID:10319860
- Poc1b: Poc1b<em1Xjzha>/Poc1b<em1Xjzha> PMID:37070736
- Arhgdia: Arhgdia<tm1Ytk>/Arhgdia<tm1Ytk> PMID:10498891
- Dcaf17: Dcaf17<tm1.1Assi>/Dcaf17<tm1.1Assi> PMID:29907856
- Hsd17b14: Hsd17b14<tm1Lex>/Hsd17b14<tm1Lex>
- Mlx: Mlx<tm1.2Rne>/Mlx<tm1.2Rne> PMID:34669700
- Aspm: Aspm<Gt(AJ0069)Wtsi>/Aspm<Gt(AJ0069)Wtsi> PMID:20823249; Aspm<Gt(AA0137)Wtsi>/Aspm<Gt(AA0137)Wtsi> PMID:20823249; Aspm<tm1.2Kxi>/Aspm<tm1.2Kxi> PMID:24220505
- Fancc: Fancc<tm1Mgo>/Fancc<tm1Mgo> PMID:8704201
- Cfap70: Cfap70<em1Chnsr>/Cfap70<em1Chnsr> PMID:37352829; Cfap70<em2Chnsr>/Cfap70<em2Chnsr> PMID:37352829
- swm2: swm2/swm2 PMID:12855593
- Ar: Ar<tm1Reb>/Y PMID:14701682; Ar<tm4(AR)Dmr>/Y PMID:16400023
- Slc25a28: Slc25a28<tm1.2Dwrd>/Slc25a28<tm1.2Dwrd> PMID:32518166
- Ccdc34: Ccdc34<em1Fzg>/Ccdc34<em1Fzg> PMID:34348960
- Cfap119: Cfap119<em1Gaof>/Cfap119<em1Gaof> PMID:37601242
- Kdm3a: Kdm3a<Gt(YHA186)Byg>/Kdm3a<Gt(YHA186)Byg> PMID:17943087; Kdm3a<tm1Jxu>/Kdm3a<tm1Jxu> PMID:19910458
- Bcl6: Bcl6<tm1Htno>/Bcl6<tm1Htno> PMID:11092811
- Pum1 (pumilio RNA-binding family member 1): Pum1<tm1.2Hfl>/Pum1<+> PMID:22342750; Pum1<tm1.2Hfl>/Pum1<tm1.2Hfl> PMID:22342750
- Zmym3: Zmym3<em1Hncs>/Zmym3<em1Hncs> PMID:28661483
- Taf7l: Taf7l<tm1.1Jw>/Y PMID:17242199
- Ccna1: Ccna1<tm1Coll>/Ccna1<+> PMID:15047941
- 4930590J08Rik: 4930590J08Rik<em1Qsh>/4930590J08Rik<em1Qsh> PMID:36331537
- Tsn: Tsn<Gt(OST63223)Lex>/Tsn<Gt(OST63223)Lex> PMID:12944470
- Usp42: Usp42<tm2a(EUCOMM)Wtsi>/Usp42<tm2a(EUCOMM)Wtsi> PMID:24652767
- Hspa4l: Hspa4l<tm1Imad>/Hspa4l<tm1Imad> PMID:16923965
- Ica1l: Ica1l<em1Jxia>/Ica1l<em1Jxia> PMID:26306493
- Cep128: Cep128<em1Fzh>/Cep128<em1Fzh> PMID:35296684; Cep128<em2Fzh>/Cep128<em2Fzh> PMID:35296684; Cep128<em3Fzh>/Cep128<em3Fzh> PMID:35296684
- Bub1b: Bub1b<tm1Jvd>/Bub1b<tm1Jvd> PMID:15208629
- Gsk3a: Gsk3a<tm1.2Svij>/Gsk3a<tm1.2Svij> PMID:25568307
- repro54: repro54/repro54
- Exo5: Exo5<em1Qsh>/Exo5<em1Qsh> PMID:33164760
- repro26: repro26/repro26
- Akt1: Akt1<tm1Nhy>/Akt1<tm1Nhy> PMID:11544177
- Tbpl1: Tbpl1<tm1Saco>/Tbpl1<+> PMID:11463376
- Cenpb: Cenpb<tm1Khac>/Cenpb<tm1Khac> PMID:9548711
- Kcng4: Kcng4<tm1(KOMP)Vlcg>/Kcng4<tm1(KOMP)Vlcg> PMID:27677211
- Kctd13 (potassium channel tetramerisation domain containing 13): Kctd13<em1Djla>/Kctd13<em1Djla> PMID:36196997
- Dnhd1 (dynein heavy chain domain 1): Dnhd1<em1Glin>/Dnhd1<em1Glin> PMID:34932939
- Dnah10: Dnah10<em1Yxc>/Dnah10<em1Yxc> PMID:34237282; Dnah10<em2Yxc>/Dnah10<em2Yxc> PMID:34237282
- Vps13b: Vps13b<tm1.2Ics>/Vps13b<tm1.2Ics> PMID:31218450
- Tex19.1: Tex19.1<tm1Hjc>/Tex19.1<tm1Hjc> PMID:18802469; Tex19.1<tm1.2Ics>/Tex19.1<tm1.2Ics> PMID:23674551
- Cetn1: Cetn1<tm1.1Wbae>/Cetn1<tm1.1Wbae> PMID:23641067
- Prss21: Prss21<tm1Anta>/Prss21<tm1Anta> PMID:19571264
- Emc10: Emc10<tm1.2Smoc>/Emc10<tm1.2Smoc> PMID:29659949
- Hmga2: Hmga2<em1Sson>/Hmga2<em1Sson> PMID:34878116
- Gk2: Gk2<em#Juhu>/Gk2<em#Juhu> PMID:28852571
- Nphp1: Nphp1<tm1.1Hung>/Nphp1<tm1.1Hung> PMID:18684731
- AU040320: AU040320<tm1b(EUCOMM)Wtsi>/AU040320<tm1b(EUCOMM)Wtsi> PMID:29991750
- Nxf2: Nxf2<tm1.2Jw>/Y PMID:19345203
- Slx4: Slx4<tm1a(EUCOMM)Wtsi>/Slx4<tm1a(EUCOMM)Wtsi> PMID:21240276
- Ttll9: Ttll9<tm1Seto>/Ttll9<tm1Seto> PMID:27257088
- Shcbp1l: Shcbp1l<tm1a(KOMP)Wtsi>/Shcbp1l<tm1a(KOMP)Wtsi> PMID:24557841
- Rara: Rara<tm1Ipc>/Rara<tm1Ipc> PMID:8394014; Rara<tm1Ipc>/Rara<tm1Ipc> PMID:15901285
- Cfap54: Cfap54<Gt(IST10309B2)Tigm>/Cfap54<Gt(IST10309B2)Tigm> PMID:26224312
- Drc7: Drc7<tm1.1Osb>/Drc7<tm1.1Osb> PMID:31961863
- E2f6: E2f6<tm1Sgau>/E2f6<tm1Sgau> PMID:12101104
- 4930463O16Rik: 4930463O16Rik<em1Bmpe>/4930463O16Rik<em1Bmpe> PMID:34277642
- Lhcgr: Lhcgr<tm1Hht>/Lhcgr<tm1Hht> PMID:15514086
- Capza3 (capping actin protein of muscle Z-line subunit alpha 3): Capza3<repro32>/Capza3<repro32>
- Osbp2: Osbp2<tm1Arai>/Osbp2<tm1Arai> PMID:24245814
- Cabcoco1: Cabcoco1<em1Gaof>/Cabcoco1<em1Gaof> PMID:37601242
- Ccdc181: Ccdc181<em1Qsh>/Ccdc181<em1Qsh> PMID:39245650
- Sox2: Sox2<tm1Rlb>/Sox2<+> PMID:16932809
- Cfap65: Cfap65<em1Yqt>/Cfap65<em1Yqt> PMID:34231842
- Lrrc46: Lrrc46<em1Cya>/Lrrc46<em1Cya> PMID:35955660
- Npc1: Npc1<m1N>/Npc1<m1N> PMID:16850391
- repro48: repro48/repro48
- Usp1 (ubiquitin specific peptidase 1): Usp1<tm1.1Ada>/Usp1<tm1.1Ada> PMID:19217432
- Mfsd6l: Mfsd6l<em1Fzh>/Mfsd6l<em1Fzh> PMID:38909778
- Styxl1: Styxl1<em1Xjg>/Styxl1<em1Xjg> PMID:38168070; Styxl1<em2Xjg>/Styxl1<em2Xjg> PMID:38168070
- Arrdc5: Arrdc5<em1Oat>/Arrdc5<em1Oat> PMID:37069147
- Bmi1: Bmi1<tm1Brn>/Bmi1<tm1Brn> PMID:29559852
- Ggt1: Ggt1<tm1Zuk>/Ggt1<tm1Zuk> PMID:11089562
- Fanci (Fanconi anemia, complementation group I): Fanci<em2Szh>/Fanci<em2Szh> PMID:34373449
- Aurkb (aurora kinase B): Aurkb<tm1.2Mama>/Aurkb<+> PMID:21613325
- Gy: Gy/Y PMID:3460077
- Camk4: Camk4<tm1Arm>/Camk4<tm1Arm> PMID:10932193
- Adgb: Adgb<tm1d(KOMP)Wtsi>/Adgb<tm1d(KOMP)Wtsi> PMID:35700329
- Mcm9: Mcm9<Gt(AW0655)Wtsi>/Mcm9<Gt(AW0655)Wtsi> PMID:21987787; Mcm9<Gt(XG743)Byg>/Mcm9<Gt(XG743)Byg> PMID:21987787; Mcm9<Gt(AW0655)Wtsi>/Mcm9<Gt(XG743)Byg> PMID:21987787; 1 more
- repro24: repro24/repro24
- repro3: repro3/repro3 PMID:16920728
- Ppp1cc: Ppp1cc<tm1Var>/Ppp1cc<tm1Var> PMID:9882500; Ppp1cc<tm1Var>/Ppp1cc<tm1Var> PMID:12606345
- Tulp2 (TUB like protein 2): Tulp2<em1Huizh>/Tulp2<em1Huizh> PMID:33763418; Tulp2<em1Zfhu>/Tulp2<em1Zfhu> PMID:40009443
- Ap1g1: Ap1g1<fgt>/Ap1g1<fgt> PMID:27090238
- Immp2l: Immp2l<Tg(Tyr)979Ove>/Immp2l<Tg(Tyr)979Ove> PMID:18094351
- Ubr2: Ubr2<tm1Ytkw>/Ubr2<tm1Ytkw> PMID:14585983
- Agtpbp1 (ATP/GTP binding protein 1): Agtpbp1<pcd>/Agtpbp1<pcd> PMID:1061118; Agtpbp1<pcd-3J>/Agtpbp1<pcd-3J> PMID:11884758; Agtpbp1<pcd-Btlr>/Agtpbp1<pcd-Btlr>
- Cfap44: Cfap44<em1Fzh>/Cfap44<em1Fzh> PMID:28552195
- Cbx3: Cbx3<tm1Pbs>/Cbx3<tm1Pbs> PMID:20423503
- Ythdf2: Ythdf2<em2Jhha>/Ythdf2<em2Jhha> PMID:32943573
- Tmprss12: Tmprss12<em1Huizh>/Tmprss12<em1Huizh> PMID:35547804
- Cbfa2t2: Cbfa2t2<em1Dare>/Cbfa2t2<em1Dare> PMID:27281218
- Ccdc62 (coiled-coil domain containing 62): Ccdc62<repro29>/Ccdc62<repro29>
- Ror2: Ror2<tm1Anec>/Ror2<tm1Anec> PMID:18353862
- Tspyl5: Tspyl5<em1Yuya>/Tspyl5<em1Yuya> PMID:38185096
- Gja1: Gja1<tm2(Gjb1)Kwi>/Gja1<tm2(Gjb1)Kwi> PMID:10996788; Gja1<tm3(Gja5)Kwi>/Gja1<tm3(Gja5)Kwi> PMID:10996788
- Nr2c2: Nr2c2<tm1Chc>/Nr2c2<tm1Chc> PMID:15199144
- Akap4: Akap4<em1Bbw>/Y PMID:38050179
- Henmt1: Henmt1<pin>/Henmt1<pin> PMID:26496356
- Zdhhc19: Zdhhc19<em1Mngx>/Zdhhc19<em1Mngx> PMID:34897408
- Tslrn1: Tslrn1<em1Cwr>/Y PMID:29044429; Tslrn1<em2Cwr>/Y PMID:29044429
- Ndufa13: Ndufa13<em1Nju>/Ndufa13<+> PMID:35312628
- Ago4 (argonaute RISC catalytic subunit 4): Ago4<tm1.1Peco>/Ago4<tm1.1Peco> PMID:22863743
- Katnb1 (katanin p80 (WD40-containing) subunit B 1): Katnb1<taily>/Katnb1<taily> PMID:22654669
- Golga2: Golga2<tm1.2Baos>/Golga2<tm1.2Baos> PMID:28055014
- Gykl1: Gykl1<em#Juhu>/Gykl1<em#Juhu> PMID:28852571
- Xpo4: Xpo4<em1Gshan>/Xpo4<+> PMID:36182935
- Zcchc8: Zcchc8<em1Sgao>/Zcchc8<em1Sgao> PMID:31747613
- Ddhd1: Ddhd1<tm1.1Katn>/Ddhd1<tm1.1Katn> PMID:24599962
- Fshb: Fshb<tm1Zuk>/Fshb<tm1Zuk> PMID:9020850
- Tbc1d21: Tbc1d21<tm1.1Yhln>/Tbc1d21<tm1.1Yhln> PMID:32976492
- Cyp19a1: Cyp19a1<tm1Esi>/Cyp19a1<tm1Esi> PMID:11545296
- Sgo2a: Sgo2a<Gt(D025B05)Wrst>/Sgo2a<Gt(D025B05)Wrst> PMID:18765791
- Galnt3: Galnt3<tm1Mjec>/Galnt3<tm1Mjec> PMID:19213845; Galnt3<tcal>/Galnt3<tcal> PMID:22912827; Galnt3<tm1Tok>/Galnt3<tm1Tok> PMID:23052838
- Axdnd1: Axdnd1<em1Ktmr>/Axdnd1<em1Ktmr> PMID:35386379
- Tent5c (terminal nucleotidyltransferase 5C): Tent5c<em1Hncs>/Tent5c<em1Hncs> PMID:31087039
- Ccdc157: Ccdc157<em1Ymxi>/Ccdc157<em1Ymxi> PMID:38509755
- Iqcg: Iqcg<esgd12d>/Iqcg<esgd12d>
- Tarbp2 (TARBP2, RISC loading complex RNA binding subunit): Tarbp2<tm1Reb>/Tarbp2<tm1Reb> PMID:10369260
- Nkd1: Nkd1<tm1Tko>/Nkd1<tm1Tko> PMID:15546883
- Spef2: Spef2<bgh>/Spef2<bgh> PMID:21715716
- repro17: repro17/repro17
- Usp26: Usp26<tm1Smoc>/Y PMID:30561524
- Tnf: Tnf<tm1Gkl>/Tnf<tm1Gkl> PMID:18832037
- Rad51ap2: Rad51ap2<em1Qsh>/Rad51ap2<em1Qsh> PMID:35020426
- Vps54: Vps54<wr>/Vps54<wr> PMID:1955109
- Knstrn: Knstrn<tm1d(KOMP)Wtsi>/Knstrn<tm1d(KOMP)Wtsi> PMID:26667018
- Sirt1 (sirtuin 1): Sirt1<tm1Fwa>/Sirt1<tm1Fwa> PMID:12960381; Sirt1<tm1Mcby>/Sirt1<tm1Mcby> PMID:12482959; Sirt1<tm2.1Mcby>/Sirt1<tm2.1Mcby> PMID:22006156
- Meig1: Meig1<tm1Shpi>/Meig1<tm1Shpi> PMID:20004656
- Qki: Qki<qk-v>/Qki<qk-v> PMID:14757819
- Ccdc38: Ccdc38<em1Cya>/Ccdc38<em1Cya> PMID:35587122
- Mir202: Mir202<em1Hncs>/Mir202<em1Hncs> PMID:35712867
- Phf13: Phf13<Gt(XB691)Byg>/Phf13<Gt(XB691)Byg> PMID:21852425
- inft8: inft8/inft8 PMID:14711786
- Fkbp4 (FK506 binding protein 4): Fkbp4<tm1Dvds>/Fkbp4<tm1Dvds> PMID:17307907
- Spata2: Spata2<em1Jliu>/Spata2<em1Jliu> PMID:29025062
- Trim41 (tripartite motif-containing 41): Trim41<tm1Osb>/Trim41<tm1Osb> PMID:35648791; Trim41<em1Osb>/Trim41<em1Osb> PMID:35648791
- Nsun2: Nsun2<tm1a(EUCOMM)Wtsi>/Nsun2<tm1a(EUCOMM)Wtsi> PMID:24652767
- Agbl5: Agbl5<tm1.2Ics>/Agbl5<tm1.2Ics> PMID:30635446
- Six5: Six5<tm1Rdd>/Six5<+> PMID:15163633
- Upk1a: Upk1a<em2Mgef>/Upk1a<em2Mgef> PMID:36042152
- Fancl (Fanconi anemia, complementation group L): Fancl<gcd>/Fancl<gcd> PMID:1924340
- Fbxo7: Fbxo7<tm1a(EUCOMM)Wtsi>/Fbxo7<tm1a(EUCOMM)Wtsi> PMID:30840666
- Ing2 (inhibitor of growth family, member 2): Ing2<tm1.1Ccha>/Ing2<tm1.1Ccha> PMID:21124965
- Dspd: Dspd/Dspd<+> PMID:14695912
- Dynlt2b: Dynlt2b<em1Ktmr>/Dynlt2b<em1Ktmr> PMID:39827215
- Ccin (calicin): Ccin<em2Gpt>/Ccin<em2Gpt> PMID:35793634
- repro13: repro13/repro13
- Epb41l2: Epb41l2<Gt(AL0682)Wtsi>/Epb41l2<Gt(AL0682)Wtsi> PMID:21482674
- repro2: repro2/repro2 PMID:16920728
- Cdc14a: Cdc14a<tm1a(EUCOMM)Hmgu>/Cdc14a<tm1b(EUCOMM)Hmgu> PMID:29293958; Cdc14a<tm1b(EUCOMM)Hmgu>/Cdc14a<tm1b(EUCOMM)Hmgu> PMID:29293958; Cdc14a<tm1d(EUCOMM)Hmgu>/Cdc14a<tm1d(EUCOMM)Hmgu> PMID:29293958; 1 more
- Cdkn2d: Cdkn2d<tm1Maro>/Cdkn2d<tm1Maro> PMID:11287627
- Nr5a1: Nr5a1<tm1.1Hain>/Nr5a1<tm1.1Hain> PMID:21820362
- Cip2a: Cip2a<Gt(CD0252)Wtsi>/Cip2a<Gt(CD0252)Wtsi> PMID:22461891
- Sun3: Sun3<em1Qsh>/Sun3<em1Qsh> PMID:32156700

Phenotype: oligozoospermia
reduced concentration of spermatozoa in the cauda epididymis or seminal fluid
Identifier: MP:0002687
Synonyms: decreased sperm count; decreased sperm number; oligospermia; reduced sperm count; reduced sperm number
Parent terms: is a abnormal gametes; is a abnormal spermatogenesis; is a abnormal sperm number; is a decreased male germ cell number
